# Kinome_1198

Organism: Homo sapiens
Source: DSigDB
Evidence: kinase inhibitor profiling, Roche panel

Targets (19):
- AURKA (aurora kinase A): Ki 1.58489 nM
- AURKB (aurora kinase B): Ki 3.16228 nM
- AXL (AXL receptor tyrosine kinase): Ki 7.94328 nM
- CDK2 (cyclin dependent kinase 2): Ki 7.94328 nM
- CDK5 (cyclin dependent kinase 5): Ki 7.94328 nM
- CSNK2A1 (casein kinase 2 alpha 1): Ki 3.98107 nM
- FLT3 (fms related receptor tyrosine kinase 3): Ki 3.98107 nM
- FLT4 (fms related receptor tyrosine kinase 4): Ki 7.94328 nM
- ITK (IL2 inducible T cell kinase): Ki 3.98107 nM
- JAK2 (Janus kinase 2): Ki 0.794328 nM
- JAK3 (Janus kinase 3): Ki 6.30957 nM
- MAPK8 (mitogen-activated protein kinase 8): Ki 2.51189 nM
- MAPK9 (mitogen-activated protein kinase 9): Ki 6.30957 nM
- NEK4 (NIMA related kinase 4): Ki 10.0 nM
- NTRK3 (neurotrophic receptor tyrosine kinase 3): Ki 5.01187 nM
- PTK2B (protein tyrosine kinase 2 beta): Ki 10.0 nM
- RET (ret proto-oncogene): Ki 12.5893 nM
- SYK (spleen associated tyrosine kinase): Ki 3.16228 nM
- TYK2 (tyrosine kinase 2): Ki 6.30957 nM
